Organism: Homo sapiens
Source: Harmonizome dataset GO Biological Process Annotations 2025
Set type: biological process
Association: gene-biological process associations from curated gene annotations
Measurement: association by literature curation

Genes (77):
- COL1A2 (collagen type I alpha 2 chain)
- CDH5 (cadherin 5)
- SMAD1 (SMAD family member 1)
- ZYX (zyxin)
- FURIN (furin, paired basic amino acid cleaving enzyme)
- USP15 (ubiquitin specific peptidase 15)
- MAP3K7 (mitogen-activated protein kinase kinase kinase 7)
- USP9Y (ubiquitin specific peptidase 9 Y-linked)
- DAB2 (DAB adaptor protein 2)
- STAT3 (signal transducer and activator of transcription 3)
- FNTA (farnesyltransferase, CAAX box, subunit alpha)
- SKI (SKI proto-oncogene)
- ZMIZ1 (zinc finger MIZ-type containing 1)
- ENG (endoglin)
- TGFBRAP1 (transforming growth factor beta receptor associated protein 1)
- SMAD9 (SMAD family member 9)
- FOS (Fos proto-oncogene, AP-1 transcription factor subunit)
- TGFBR2 (transforming growth factor beta receptor 2)
- USP9X (ubiquitin specific peptidase 9 X-linked)
- TGFBR3L (transforming growth factor beta receptor 3 like)
- GDF9 (growth differentiation factor 9)
- LTBP3 (latent transforming growth factor beta binding protein 3)
- WFIKKN2 (WAP, follistatin/kazal, immunoglobulin, kunitz and netrin domain containing 2)
- NRROS (negative regulator of reactive oxygen species)
- ADAM9 (ADAM metallopeptidase domain 9)
- EID2 (EP300 interacting inhibitor of differentiation 2)
- TGFB3 (transforming growth factor beta 3)
- ARRB2 (arrestin beta 2)
- ZFYVE9 (zinc finger FYVE-type containing 9)
- GDF15 (growth differentiation factor 15)
- ITGB1 (integrin subunit beta 1)
- SMAD5 (SMAD family member 5)
- JUN (Jun proto-oncogene, AP-1 transcription factor subunit)
- TGFB1 (transforming growth factor beta 1)
- PTK2 (protein tyrosine kinase 2)
- SMAD2 (SMAD family member 2)
- NLK (nemo like kinase)
- SIRT1 (sirtuin 1)
- FOXH1 (forkhead box H1)
- FMOD (fibromodulin)
- HPGD (15-hydroxyprostaglandin dehydrogenase)
- ID1 (inhibitor of DNA binding 1)
- LRG1 (leucine rich alpha-2-glycoprotein 1)
- LPXN (leupaxin)
- SMAD4 (SMAD family member 4)
- LEFTY1 (left-right determination factor 1)
- GCNT2 (glucosaminyl (N-acetyl) transferase 2 (I blood group))
- PSG9 (pregnancy specific beta-1-glycoprotein 9)
- APPL2 (adaptor protein, phosphotyrosine interacting with PH domain and leucine zipper 2)
- SRC (SRC proto-oncogene, non-receptor tyrosine kinase)
- WFIKKN1 (WAP, follistatin/kazal, immunoglobulin, kunitz and netrin domain containing 1)
- GDF5 (growth differentiation factor 5)
- FERMT2 (FERM domain containing kindlin 2)
- CLDN5 (claudin 5)
- APPL1 (adaptor protein, phosphotyrosine interacting with PH domain and leucine zipper 1)
- SMAD3 (SMAD family member 3)
- APOA1 (apolipoprotein A1)
- PTPRK (protein tyrosine phosphatase receptor type K)
- GDF10 (growth differentiation factor 10)
- DUSP22 (dual specificity phosphatase 22)
- TSKU (tsukushi, small leucine rich proteoglycan)
- CITED1 (Cbp/p300 interacting transactivator with ED-rich tail 1)
- ACVR1 (activin A receptor type 1)
- BAMBI (BMP and activin membrane bound inhibitor)
- TGFB2 (transforming growth factor beta 2)
- TGFBR1 (transforming growth factor beta receptor 1)
- ZMIZ2 (zinc finger MIZ-type containing 2)
- LRRC32 (leucine rich repeat containing 32)
- FSHB (follicle stimulating hormone subunit beta)
- ACVRL1 (activin A receptor like type 1)
- COL3A1 (collagen type III alpha 1 chain)
- SMAD7 (SMAD family member 7)
- ITGB5 (integrin subunit beta 5)
- PXDN (peroxidasin)
- TGFBR3 (transforming growth factor beta receptor 3)
- PIAS2 (protein inhibitor of activated STAT 2)
- BMPR1A (bone morphogenetic protein receptor type 1A)

Set: transforming growth factor beta receptor signaling pathway
A series of molecular signals initiated by the binding of an extracellular ligand to a transforming growth factor beta receptor on the surface of a target cell, and ending with regulation of a downstream cellular process, e.g. transcription. (Gene Ontology, GO_0007179)
Link: http://amigo.geneontology.org/amigo/term/GO:0007179
